Organism: Xenopus tropicalis
Source: Alliance of Genome Resources disease annotations
Evidence codes: IEA electronic annotation

Associated genes (2):
- ankfy1 (ankyrin repeat and FYVE domain containing 1): implicated via orthology, IEA based on Ankfy1 (Mmu)
- sacs (sacsin molecular chaperone): implicated via orthology, IEA based on SACS (Hsa), Sacs (Mmu), sacs (Dre)

Disease: Charlevoix-Saguenay spastic ataxia
An autosomal recessive cerebellar ataxia that is characterized by early onset of cerebellar ataxia, pyramidal tract signs and peripheral neuropathy, has material basis in homozygous or compound heterozygous mutation in the gene encoding the sacsin protein on chromosome 13q12.
Identifier: DOID:0050946
Synonyms: ARSACS; autosomal recessive spastic ataxia of Charlevoix-Saguenay; SACS; SACS-RELATED CONDITION; spastic ataxia 6, autosomal recessive; spastic ataxia, Charlevoix-Saguenay type
Parent terms: is a autosomal recessive cerebellar ataxia; is a spastic ataxia
